Disease: Fanconi Syndrome
Species: Homo sapiens
Database: Comparative Toxicogenomics Database
Identifier: MESH:D005198

Marker or mechanism genes (5):
- EHHADH (enoyl-CoA hydratase and 3-hydroxyacyl CoA dehydrogenase): OMIM 615605
- GATM (glycine amidinotransferase): OMIM 134600
- GPX3 (glutathione peroxidase 3): PMID 9851889
- SLC2A2 (solute carrier family 2 member 2): PMID 11810292
- SLC34A1 (solute carrier family 34 member 1): OMIM 613388
